Organism: Homo sapiens
Source: miEAA, miRTarBase mature

microRNAs (77):
hsa-miR-186-5p, hsa-miR-1238-5p, hsa-miR-4500, hsa-miR-2115-5p, hsa-miR-4753-5p, hsa-miR-1224-3p, hsa-miR-7-5p, hsa-miR-1470, hsa-miR-3943, hsa-miR-450b-3p, hsa-miR-423-5p, hsa-miR-3922-5p, hsa-miR-4758-5p, hsa-miR-3184-5p, hsa-miR-6856-5p, hsa-miR-3659, hsa-miR-6728-5p, hsa-miR-664a-5p, hsa-let-7i-5p, hsa-miR-4745-5p, hsa-miR-149-5p, hsa-let-7a-5p, hsa-miR-4688, hsa-miR-6743-5p, hsa-let-7e-5p,
hsa-miR-125b-2-3p, hsa-let-7d-5p, hsa-miR-27a-3p, hsa-miR-6790-5p, hsa-miR-6077, hsa-miR-4425, hsa-let-7g-5p, hsa-miR-5581-3p, hsa-miR-5089-5p, hsa-miR-4469, hsa-miR-615-3p, hsa-miR-98-5p, hsa-miR-4457, hsa-miR-148b-5p, hsa-miR-6874-3p, hsa-miR-4691-5p, hsa-miR-298, hsa-miR-6792-3p, hsa-miR-4303, hsa-miR-6809-5p, hsa-miR-4667-3p, hsa-miR-513b-5p, hsa-miR-4458, hsa-miR-6749-3p, hsa-miR-3190-3p,
hsa-miR-892b, hsa-miR-4481, hsa-miR-4708-3p, hsa-miR-218-5p, hsa-let-7c-5p, hsa-miR-769-3p, hsa-miR-4658, hsa-miR-513b-3p, hsa-let-7b-5p, hsa-miR-6831-5p, hsa-miR-4451, hsa-miR-3667-3p, hsa-miR-486-3p, hsa-miR-3927-3p, hsa-miR-374a-5p, hsa-miR-6513-5p, hsa-miR-5695, hsa-miR-27b-3p, hsa-miR-4717-5p, hsa-miR-23b-3p, hsa-miR-4286, hsa-miR-4682, hsa-let-7f-5p, hsa-miR-4794, hsa-miR-6832-5p,
hsa-miR-3147, hsa-miR-6758-5p

microRNA set: NSD1
